Organism: Rattus norvegicus
Source: Gene Ontology annotations
Aspect: cellular component
Evidence codes: IEA electronic annotation

Genes annotated directly (1):
- Ap5z1: part of, IEA

GO term: AP-5 adaptor complex
An AP-type membrane coat adaptor complex that in humans consists of beta5, zeta, mu5 and sigma5 subunits and is found associated with membranes in the endosomes; it is not clear whether AP-5 forms clathrin coats in vivo.
Identifier: GO:0044599
Synonyms: adaptor protein-5 adaptor complex
Parent terms: is a AP-type membrane coat adaptor complex
